Organism: Sus scrofa
Source: Gene Ontology annotations
Aspect: biological process
Evidence codes: IBA biological aspect of ancestor; IEA electronic annotation

Genes annotated directly (1):
- TMEM164 (transmembrane protein 164): involved in, IBA; IEA

Genes annotated directly: involved in, IEA (7):
- HSPA8 (heat shock protein family A (Hsp70) member 8)
- LAMP2 (lysosomal associated membrane protein 2)
- DHCR7 (7-dehydrocholesterol reductase)
- KCTD10 (potassium channel tetramerization domain containing 10)
- SMURF2 (SMAD specific E3 ubiquitin protein ligase 2)
- ACSL4 (acyl-CoA synthetase long chain family member 4)
- HDAC3 (histone deacetylase 3)

GO term: positive regulation of ferroptosis
Any process that activates or increases the frequency, rate or extent of ferroptosis.
Identifier: GO:0160020
Parent terms: is a positive regulation of programmed cell death; is a regulation of ferroptosis
Regulates: positively regulates ferroptosis
